GCAT (Homo sapiens): relations recorded in curated interaction databases

GCAT interacts with ACSF2 (BioGRID) [PMID 33961781]; ATXN3 (BioGRID) [PMID 29111377]; BCKDHA (BioGRID) [PMID 33961781]; BCKDK (BioGRID) [PMID 33961781]; BRD1 (BioGRID) [PMID 31753913]; BRD7 (BioGRID) [PMID 30940648]; CDK5RAP1 (BioGRID) [PMID 33961781]; CFTR (IntAct) [PMID 36012204]; CLEC16A (BioGRID) [PMID 36538041]; CLPX (BioGRID) [PMID 26186194]; CPS1 (BioGRID) [PMID 33961781]; CPT2 (BioGRID) [PMID 33961781]; CRAT (BioGRID) [PMID 33961781]; CUL3 (IntAct/BioGRID) [PMID 21145461, 35563538]; CYP24A1 (BioGRID) [PMID 33961781]; DARS2 (BioGRID) [PMID 33961781]; DDX19B (BioGRID) [PMID 33961781]; ECSIT (IntAct/BioGRID) [PMID 24344204]; EGLN3 (BioGRID) [PMID 26972000]; EMB (IntAct/BioGRID) [PMID 26186194, 28514442, 33961781]; FAF2 (BioGRID) [PMID 26389662]; FAS (BioGRID) [PMID 33961781]; FBXO6 (BioGRID) [PMID 22268729]; GGT7 (BioGRID) [PMID 33961781]; HSCB (IntAct/BioGRID) [PMID 28380382].
GCAT interacts with HSPD1 (BioGRID) [PMID 33961781]; ICAM1 (BioGRID) [PMID 33961781]; IMMP1L (IntAct/BioGRID) [PMID 31617661]; IMMP2L (IntAct/BioGRID) [PMID 31617661]; LARS2 (BioGRID) [PMID 33961781]; LONP1 (IntAct/BioGRID) [PMID 26186194, 28514442, 33961781]; LRRK2 (IntAct) [PMID 31046837]; MCCC1 (IntAct/BioGRID) [PMID 26186194, 28514442, 33961781]; MCCC2 (BioGRID) [PMID 33961781]; MDM2 (IntAct/BioGRID) [PMID 21988832]; NDUFS6 (IntAct/BioGRID) [PMID 26186194, 28514442, 33961781]; NIN (BioGRID) [PMID 28718761]; PCCA (BioGRID) [PMID 33961781]; PCCB (BioGRID) [PMID 33961781]; PLEKHA4 (BioGRID) [PMID 31091453]; PRKD1 (IntAct/BioGRID) [PMID 31980649]; PRKN (BioGRID) [PMID 35256949]; RSAD1 (BioGRID) [PMID 33961781]; S100A2 (BioGRID) [PMID 33961781]; SARDH (BioGRID) [PMID 33961781]; SLC16A11 (IntAct) [PMID 28666119]; SP100 (BioGRID) [PMID 31753913]; SPSB3 (BioGRID) [PMID 33961781]; TARS2 (BioGRID) [PMID 33961781]; TDH (BioGRID) [PMID 3536927].
GCAT interacts with TEAD1 (IntAct/BioGRID) [PMID 21988832]; TMEM263 (BioGRID) [PMID 33961781]; TOLLIP (BioGRID) [PMID 33545068]; TRIM67 (BioGRID) [PMID 36215168]; TULP3 (BioGRID) [PMID 33187986]; ZNG1A (BioGRID) [PMID 33961781]; ZRANB1 (BioGRID) [PMID 35944360].